Organism: Homo sapiens
Source: Biocyc, Enrichment Map gene sets

Genes (3):
- ALDH8A1 (aldehyde dehydrogenase 8 family member A1)
- DHTKD1 (dehydrogenase E1 and transketolase domain containing 1)
- ACMSD (aminocarboxymuconate semialdehyde decarboxylase)

Pathway: 2-amino-3-carboxymuconate semialdehyde degradation to glutaryl-CoA
Identifier: PWY-5652
